Liver X receptor pathway
Homo sapiens, Harmonizome dataset WikiPathways Pathways 2024

Link: https://www.wikipathways.org/pathways/WP2874.html
Set type: pathway
Association: protein-pathway associations from curated pathways
Measurement: association by literature curation

Genes (10):
ABCG8, SREBF1, ABCG5, CYP2B6, SCD, NR1H3, RXRA, CYP3A4, CYP7A1, FASN
